# Cell Surface Pattern Recognition Receptor Signaling Pathway (GO:0002752)

Organism: Homo sapiens
Source: Enrichr library GO Biological Process 2026
Set type: genes annotated to a Gene Ontology biological process
Resource: http://www.geneontology.org/

Genes (13):
CD14 CLEC7A COLEC10 COLEC11 FCN1 FCN2 FCN3 FFAR2 LBP MASP1 MASP2 MBL2 SYK
